Organism: Homo sapiens
Source: Harmonizome dataset Pathway Commons Protein-Protein Interactions
Set type: interacting protein
Association: protein-protein associations from low-throughput or high-throughput protein-protein interaction data
Measurement: association by data aggregation

Genes (188):
ABCB6, ACVR1B, ACVRL1, AFP, AHCY, AIFM1, AKT1, AKT2, AMOT, ANKRD13A, APAF1, ARHGDIA, ATAD3B, ATP6V1A, BAX, BCL10, BIRC2, BIRC3, BIRC5, BIRC7, BMPR1B, BMPR2, BRCA1, BUB3, C19orf33,
CASP12, CASP3, CASP4, CASP6, CASP7, CASP8, CASP9, CCS, CCT2, CDC27, CHEK1, COMMD1, CRYAB, CS, CSTF1, DIABLO, DTX3, DYNLL2, DZIP3, E2F1, EIF4B, ELAVL1, ERC1, EXTL3, FADD,
FAIM, FARSA, FBXO45, GIGYF2, GSK3B, GSPT1, GTSE1, HAX1, HNRNPA1, HNRNPC, HSPA4, HTRA1, HTRA2, IKBKE, IKBKG, INPP5D, IRAK1, IRAK2, IRF3, ITCH, IVNS1ABP, KCTD6, KEAP1, KIAA0930, LATS1,
MAGED1, MAP2K7, MAP3K14, MAP3K2, MAP3K3, MAP3K7, MDM2, MPHOSPH9, MRE11, MYCBP2, MYO6, NEDD4L, NEDD8, NET1, NOD1, NOD2, NOTCH1, NT5DC2, NTAQ1, NUDCD2, NUP153, OSBPL10, OSBPL9, OTUD1, PEG10,
PFAS, PGAM5, PKN2, POLR1A, POLR1B, POLR1C, POLR2E, PTEN, RAC1, RAC2, RAC3, RAD50, RAE1, RAF1, RIPK1, RIPK2, RIPK3, RIPK4, RLIM, RPS27A, SCARA3, SEC23IP, SEC61A1, SEPTIN4, SERTAD1,
SIAH1, SIPA1L1, SIVA1, SMAD7, SPRYD3, SSB, SSX2IP, STRADB, STRAP, STUB1, TAB1, TAB2, TBK1, TCAF1, TCEAL1, TCEAL2, TCEAL4, TCF25, TGFB1, TGFB3, TGFBR1, TGFBR2, TLE1, TLE2, TLE3,
TLE4, TOLLIP, TOM1L1, TP53, TRADD, TRAF2, TRAF3, TRAF6, TRIM32, TRIM8, TRIP12, UBA52, UBB, UBC, UBE2D1, UBE2D2, UBE2D3, UBE2D4, UBE2E1, UBE2E2, UBE2I, UBE2J2, UBE2L3, UBE2N, UBE2Q2,
UBE2V1, UBE2V2, UBE2W, UCHL3, USO1, USP11, USP19, USP4, USP5, USP7, WRNIP1, XAF1, ZNF24

Gene list: XIAP
X-linked inhibitor of apoptosis, E3 ubiquitin protein ligase. This gene encodes a protein that belongs to a family of apoptotic suppressor proteins. Members of this family share a conserved motif termed, baculovirus IAP repeat, which is necessary for their anti-apoptotic function. This protein functions through binding to tumor necrosis factor receptor-associated factors TRAF1 and TRAF2 and inhibits apoptosis induced by menadione, a potent inducer of free radicals, and interleukin 1-beta converting enzyme. This protein also inhibits at least two members of the caspase family of cell-death proteases, caspase-3 and caspase-7. Mutations in this gene are the cause of X-linked lymphoproliferative syndrome. Alternate splicing results in multiple transcript variants. Pseudogenes of this gene are found on chromosomes 2 and 11.[provided by RefSeq, Feb 2011] (NCBI Entrez Gene Database, 331)
Link: http://www.ncbi.nlm.nih.gov/gene/331
